# negative regulation of protein folding

Organism: Macaca mulatta
Source: Gene Ontology annotations
Aspect: biological process
Evidence codes: IEA electronic annotation

Any process that stops, prevents or reduces the frequency, rate or extent of protein folding.

Genes annotated directly (1):
- PDCD5 (programmed cell death 5): involved in, IEA

Further genes annotated to more specific terms (1):
SNRNP70

Identifier: GO:1903333
Synonyms: down regulation of protein folding; down-regulation of protein folding; downregulation of protein folding
Parent terms: is a negative regulation of cellular process; is a regulation of protein folding
Regulates: negatively regulates protein folding
Child terms with annotated genes: negative regulation of protein refolding (1)
